Phenotype: stress resistance: decreased (zinc dichloride) (part 2 of 2)
Species: Saccharomyces cerevisiae S288C
Database: Saccharomyces Genome Database phenotype annotations
Parent terms: is a stress resistance: decreased

Genes whose perturbation gives this phenotype, continued:
- OPI1: null, homozygous diploid, competitive growth, zinc deficiency PMID:22685415
- GON7 (chromatin DNA-binding EKC/KEOPS complex subunit GON7): null, homozygous diploid, competitive growth, zinc deficiency PMID:22685415
- YPL245W: null, homozygous diploid, competitive growth, zinc deficiency PMID:22685415
- RGD1: null, homozygous diploid, competitive growth, zinc deficiency PMID:22685415
- YAP1: null, homozygous diploid, competitive growth, zinc deficiency PMID:22685415
- MET32 (Met32p): null, homozygous diploid, competitive growth, zinc deficiency PMID:22685415
- ENT4: null, homozygous diploid, competitive growth, zinc deficiency PMID:22685415
- RUD3: null, homozygous diploid, competitive growth, zinc deficiency PMID:22685415
- OTU1: null, homozygous diploid, competitive growth, zinc deficiency PMID:22685415
- YBR277C: null, homozygous diploid, competitive growth, zinc deficiency PMID:22685415
- RFX1: null, homozygous diploid, competitive growth, zinc deficiency PMID:22685415
- TYE7 (Tye7p): null, homozygous diploid, competitive growth, zinc deficiency PMID:22685415
- MAP2: null, homozygous diploid, competitive growth, zinc deficiency PMID:22685415
- BCK2: null, homozygous diploid, competitive growth, zinc deficiency PMID:22685415
- VTC1: null, homozygous diploid, competitive growth, zinc deficiency PMID:22685415
- CSG2: null, homozygous diploid, competitive growth, zinc deficiency PMID:22685415
- AIM14: null, homozygous diploid, competitive growth, zinc deficiency PMID:22685415
- UME6: null, homozygous diploid, competitive growth, zinc deficiency PMID:22685415
- CHS3: null, homozygous diploid, competitive growth, zinc deficiency PMID:22685415
- ATG22 (Atg22p): null, homozygous diploid, competitive growth, zinc deficiency PMID:22685415
- MSC2: null, homozygous diploid, competitive growth, zinc deficiency PMID:22685415
- ELF1: null, homozygous diploid, competitive growth, zinc deficiency PMID:22685415
- BIL1: null, homozygous diploid, competitive growth, zinc deficiency PMID:22685415
- SIN3: null, homozygous diploid, competitive growth, zinc deficiency PMID:22685415
- SKN7: null, homozygous diploid, competitive growth, zinc deficiency PMID:22685415
- TUP1: null, homozygous diploid, competitive growth, zinc deficiency PMID:22685415
- YJL175W: null, homozygous diploid, competitive growth, zinc deficiency PMID:22685415
- VPS68: null, homozygous diploid, competitive growth, zinc deficiency PMID:22685415
- NEM1: null, homozygous diploid, competitive growth, zinc deficiency PMID:22685415
- VPS65: null, homozygous diploid, competitive growth, zinc deficiency PMID:22685415
- RGL1: null, homozygous diploid, competitive growth, zinc deficiency PMID:22685415
- CIN8: null, homozygous diploid, competitive growth, zinc deficiency PMID:22685415
- GIS4: null, homozygous diploid, competitive growth, zinc deficiency PMID:22685415
- CTP1 (Ctp1p): null, homozygous diploid, competitive growth, zinc deficiency PMID:22685415
- YDR149C: null, homozygous diploid, competitive growth, zinc deficiency PMID:22685415
- RTT106 (Rtt106p): null, homozygous diploid, competitive growth, zinc deficiency PMID:22685415
- ARG4: null, homozygous diploid, competitive growth, zinc deficiency PMID:22685415
- URA7: null, homozygous diploid, competitive growth, zinc deficiency PMID:22685415
- HOS2: null, homozygous diploid, competitive growth, zinc deficiency PMID:22685415
- ERG6 (sterol 24-C-methyltransferase): null, homozygous diploid, competitive growth, zinc deficiency PMID:22685415
- IRC8: null, homozygous diploid, competitive growth, zinc deficiency PMID:22685415
- OPI3: null, homozygous diploid, competitive growth, zinc deficiency PMID:22685415
- MSN5: null, homozygous diploid, competitive growth, zinc deficiency PMID:22685415
- PEX19: null, homozygous diploid, competitive growth, zinc deficiency PMID:22685415
- PHO23: null, homozygous diploid, competitive growth, zinc deficiency PMID:22685415
- CRZ1: null, homozygous diploid, competitive growth, zinc deficiency PMID:22685415
- YOR364W: null, homozygous diploid, competitive growth, zinc deficiency PMID:22685415
- HTZ1: null, homozygous diploid, competitive growth, zinc deficiency PMID:22685415
- VHS2: null, homozygous diploid, competitive growth, zinc deficiency PMID:22685415
- FUB1: null, homozygous diploid, competitive growth, zinc deficiency PMID:22685415
- PEX15: null, homozygous diploid, competitive growth, zinc deficiency PMID:22685415
- SAT4: null, homozygous diploid, competitive growth, zinc deficiency PMID:22685415
- DUF1: null, homozygous diploid, competitive growth, zinc deficiency PMID:22685415
- BFR1: null, homozygous diploid, competitive growth, zinc deficiency PMID:22685415
- EMC5: null, homozygous diploid, competitive growth, zinc deficiency PMID:22685415
- VPS30: null, homozygous diploid, competitive growth, zinc deficiency PMID:22685415
- ATG15: null, homozygous diploid, competitive growth, zinc deficiency PMID:22685415
- PAR32: null, homozygous diploid, competitive growth, zinc deficiency PMID:22685415
- KCH1 (Kch1p): null, homozygous diploid, competitive growth, zinc deficiency PMID:22685415
- SWC5: null, homozygous diploid, competitive growth, zinc deficiency PMID:22685415
- LDB18: null, homozygous diploid, competitive growth, zinc deficiency PMID:22685415
- ARG82: null, homozygous diploid, competitive growth, zinc deficiency PMID:22685415
- VAN1: null, homozygous diploid, competitive growth, zinc deficiency PMID:22685415
- CHL4: null, homozygous diploid, competitive growth, zinc deficiency PMID:22685415
- MRS4: null, homozygous diploid, competitive growth, zinc deficiency PMID:22685415
- AIM26: null, homozygous diploid, competitive growth, zinc deficiency PMID:22685415
- SCP160: null, homozygous diploid, competitive growth, zinc deficiency PMID:22685415
- PKH3: null, homozygous diploid, competitive growth, zinc deficiency PMID:22685415
- RPL34B: null, homozygous diploid, competitive growth, zinc deficiency PMID:22685415
- MOT3: null, homozygous diploid, competitive growth, zinc deficiency PMID:22685415
- VAC14: null, homozygous diploid, competitive growth, zinc deficiency PMID:22685415
- PBS2: null, homozygous diploid, competitive growth, zinc deficiency PMID:22685415
- NPR3: null, homozygous diploid, competitive growth, zinc deficiency PMID:22685415
- BUD16: null, homozygous diploid, competitive growth, zinc deficiency PMID:22685415
- RIE1: null, homozygous diploid, competitive growth, zinc deficiency PMID:22685415
- DFG5: null, homozygous diploid, competitive growth, zinc deficiency PMID:22685415
- PER1: null, homozygous diploid, competitive growth, zinc deficiency PMID:22685415
- PEX31: null, homozygous diploid, competitive growth, zinc deficiency PMID:22685415
- YCR050C: null, homozygous diploid, competitive growth, zinc deficiency PMID:22685415
- VAM10: null, homozygous diploid, competitive growth, zinc deficiency PMID:22685415
- MEK1: null, homozygous diploid, competitive growth, zinc deficiency PMID:22685415
- SSA2: null, homozygous diploid, competitive growth, zinc deficiency PMID:22685415
- YHR078W: null, homozygous diploid, competitive growth, zinc deficiency PMID:22685415
- APL5: null, homozygous diploid, competitive growth, zinc deficiency PMID:22685415
- LST7: null, homozygous diploid, competitive growth, zinc deficiency PMID:22685415
- VPS27: null, homozygous diploid, competitive growth, zinc deficiency PMID:22685415
- SPO7: null, homozygous diploid, competitive growth, zinc deficiency PMID:22685415
- ARO4: null, homozygous diploid, competitive growth, zinc deficiency PMID:22685415
- CLN1: null, homozygous diploid, competitive growth, zinc deficiency PMID:22685415
- CAF20: null, homozygous diploid, competitive growth, zinc deficiency PMID:22685415
- MLF3: null, homozygous diploid, competitive growth, zinc deficiency PMID:22685415
- MBF1: null, homozygous diploid, competitive growth, zinc deficiency PMID:22685415
- PSD2: null, homozygous diploid, competitive growth, zinc deficiency PMID:22685415
- SPT21 (Spt21p): null, homozygous diploid, competitive growth, zinc deficiency PMID:22685415
- PAA1: null, homozygous diploid, competitive growth, zinc deficiency PMID:22685415
- TLG2: null, homozygous diploid, competitive growth, zinc deficiency PMID:22685415
- SSN3: null, homozygous diploid, competitive growth, zinc deficiency PMID:22685415
- SHE1: null, homozygous diploid, competitive growth, zinc deficiency PMID:22685415
- RPI1 (Rpi1p): null, homozygous diploid, competitive growth, zinc deficiency PMID:22685415
- TFB6: null, homozygous diploid, competitive growth, zinc deficiency PMID:22685415
- HFL1: null, homozygous diploid, competitive growth, zinc deficiency PMID:22685415
- YBP1: null, homozygous diploid, competitive growth, zinc deficiency PMID:22685415
- RBK1: null, homozygous diploid, competitive growth, zinc deficiency PMID:22685415
- RSC1: null, homozygous diploid, competitive growth, zinc deficiency PMID:22685415
- YKU70: null, homozygous diploid, competitive growth, zinc deficiency PMID:22685415
- BIK1: null, homozygous diploid, competitive growth, zinc deficiency PMID:22685415
- SNX4: null, homozygous diploid, competitive growth, zinc deficiency PMID:22685415
- WSC2: null, homozygous diploid, competitive growth, zinc deficiency PMID:22685415
- YBP2: null, homozygous diploid, competitive growth, zinc deficiency PMID:22685415
- MAF1: null, homozygous diploid, competitive growth, zinc deficiency PMID:22685415
- ZNG1: null, homozygous diploid, competitive growth, zinc deficiency PMID:22685415
- RAD1: null, homozygous diploid, competitive growth, zinc deficiency PMID:22685415
- ALG3 (dolichyl-P-Man:Man(5)GlcNAc(2)-PP-dolichol alpha-1,3-mannosyltransferase): null, homozygous diploid, competitive growth, zinc deficiency PMID:22685415
- GAT1: null, homozygous diploid, competitive growth, zinc deficiency PMID:22685415
- IRC2: null, homozygous diploid, competitive growth, zinc deficiency PMID:22685415
- PEX3: null, homozygous diploid, competitive growth, zinc deficiency PMID:22685415
- VOA1: null, homozygous diploid, competitive growth, zinc deficiency PMID:22685415
- GPA2: null, homozygous diploid, competitive growth, zinc deficiency PMID:22685415
- MLH1: null, homozygous diploid, competitive growth, zinc deficiency PMID:22685415
- VPS24: null, homozygous diploid, competitive growth, zinc deficiency PMID:22685415
- OST3 (dolichyl-diphosphooligosaccharide--protein glycotransferase OST3): null, homozygous diploid, competitive growth, zinc deficiency PMID:22685415
- IDP1: null, homozygous diploid, competitive growth, zinc deficiency PMID:22685415
- VPS41: null, homozygous diploid, competitive growth, zinc deficiency PMID:22685415
- YJL152W: null, homozygous diploid, competitive growth, zinc deficiency PMID:22685415
- MID1: null, homozygous diploid, competitive growth, zinc deficiency PMID:22685415
- NHX1: null, homozygous diploid, competitive growth, zinc deficiency PMID:22685415
- HYR1: null, homozygous diploid, competitive growth, zinc deficiency PMID:22685415
- SPP1: null, homozygous diploid, competitive growth, zinc deficiency PMID:22685415
- DSE4 (endo-1,3(4)-beta-glucanase): null, homozygous diploid, competitive growth, zinc deficiency PMID:22685415
- ELM1: null, homozygous diploid, competitive growth, zinc deficiency PMID:22685415
- BST1: null, homozygous diploid, competitive growth, zinc deficiency PMID:22685415
- CSM1: null, homozygous diploid, competitive growth, zinc deficiency PMID:22685415
- SIC1: null, homozygous diploid, competitive growth, zinc deficiency PMID:22685415
- CWH41: null, homozygous diploid, competitive growth, zinc deficiency PMID:22685415
- CNB1: null, homozygous diploid, competitive growth, zinc deficiency PMID:22685415
- RRD2 (peptidylprolyl isomerase RRD2): null, homozygous diploid, competitive growth, zinc deficiency PMID:22685415
- PEX22 (ubiquitin-protein transferase activating protein PEX22): null, homozygous diploid, competitive growth, zinc deficiency PMID:22685415
- YCL001W-A: null, homozygous diploid, competitive growth, zinc deficiency PMID:22685415
- YJL193W (uncharacterized protein): null, homozygous diploid, competitive growth, zinc deficiency PMID:22685415
- YML009C-A: null, homozygous diploid, competitive growth, zinc deficiency PMID:22685415
- ATG16: null, homozygous diploid, competitive growth, zinc deficiency PMID:22685415
- ALG9: null, homozygous diploid, competitive growth, zinc deficiency PMID:22685415
- SAP155: null, homozygous diploid, competitive growth, zinc deficiency PMID:22685415
- NAT1: null, homozygous diploid, competitive growth, zinc deficiency PMID:22685415
- DBR1: null, homozygous diploid, competitive growth, zinc deficiency PMID:22685415
- ICE2: null, homozygous diploid, competitive growth, zinc deficiency PMID:22685415
- PDE2: null, homozygous diploid, competitive growth, zinc deficiency PMID:22685415
- UBP13: null, homozygous diploid, competitive growth, zinc deficiency PMID:22685415
- DSC3: null, homozygous diploid, competitive growth, zinc deficiency PMID:22685415
- PAC1: null, homozygous diploid, competitive growth, zinc deficiency PMID:22685415
- DYN3: null, homozygous diploid, competitive growth, zinc deficiency PMID:22685415
- YPL150W: null, homozygous diploid, competitive growth, zinc deficiency PMID:22685415
- ACK1: null, homozygous diploid, competitive growth, zinc deficiency PMID:22685415
- SHR5: null, homozygous diploid, competitive growth, zinc deficiency PMID:22685415
- SWR1: null, homozygous diploid, competitive growth, zinc deficiency PMID:22685415
- RVS161: null, homozygous diploid, competitive growth, zinc deficiency PMID:22685415
- YLR225C: null, homozygous diploid, competitive growth, zinc deficiency PMID:22685415
- CDH1: null, homozygous diploid, competitive growth, zinc deficiency PMID:22685415
- ANY1: null, homozygous diploid, competitive growth, zinc deficiency PMID:22685415
- MTC1: null, homozygous diploid, competitive growth, zinc deficiency PMID:22685415
- KRE1 (Kre1p): null, homozygous diploid, competitive growth, zinc deficiency PMID:22685415
- APS3: null, homozygous diploid, competitive growth, zinc deficiency PMID:22685415
- SPT10: null, homozygous diploid, competitive growth, zinc deficiency PMID:22685415
- DDI1: null, homozygous diploid, competitive growth, zinc deficiency PMID:22685415
- SPF1: null, homozygous diploid, competitive growth, zinc deficiency PMID:22685415
- VPS55 (Vps55p): null, homozygous diploid, competitive growth, zinc deficiency PMID:22685415
- YDL172C: null, homozygous diploid, competitive growth, zinc deficiency PMID:22685415
- ARR3: null, homozygous diploid, competitive growth, zinc deficiency PMID:22685415
- NPP1 (nucleotide diphosphatase/phosphodiesterase NPP1): null, homozygous diploid, competitive growth, zinc deficiency PMID:22685415
- PSP2: null, homozygous diploid, competitive growth, zinc deficiency PMID:22685415
- PSG1 (Psg1p): null, homozygous diploid, competitive growth, zinc deficiency PMID:22685415
- YNR021W: null, homozygous diploid, competitive growth, zinc deficiency PMID:22685415
- HNT1: null, homozygous diploid, competitive growth, zinc deficiency PMID:22685415
- TAH1 (Tah1p): null, homozygous diploid, competitive growth, zinc deficiency PMID:22685415
- ATG3: null, homozygous diploid, competitive growth, zinc deficiency PMID:22685415
- UBP2: null, homozygous diploid, competitive growth, zinc deficiency PMID:22685415
- NVJ1 (Nvj1p): null, homozygous diploid, competitive growth, zinc deficiency PMID:22685415
- NIP100: null, homozygous diploid, competitive growth, zinc deficiency PMID:22685415
- SPT8 (SAGA complex subunit SPT8): null, homozygous diploid, competitive growth, zinc deficiency PMID:22685415
- TSA1: null, homozygous diploid, competitive growth, zinc deficiency PMID:22685415
- NOT3: null, homozygous diploid, competitive growth, zinc deficiency PMID:22685415
- API2: null, homozygous diploid, competitive growth, zinc deficiency PMID:22685415
- RAV1: null, homozygous diploid, competitive growth, zinc deficiency PMID:22685415
- YDL162C: null, homozygous diploid, competitive growth, zinc deficiency PMID:22685415
- SEC66: null, homozygous diploid, competitive growth, zinc deficiency PMID:22685415
- PSP1: null, homozygous diploid, competitive growth, zinc deficiency PMID:22685415
- FAT1: null, homozygous diploid, competitive growth, zinc deficiency PMID:22685415
- CST6 (Cst6p): null, homozygous diploid, competitive growth, zinc deficiency PMID:22685415
- BPH1: null, homozygous diploid, competitive growth, zinc deficiency PMID:22685415
- HSE1: null, homozygous diploid, competitive growth, zinc deficiency PMID:22685415
- LEO1: null, homozygous diploid, competitive growth, zinc deficiency PMID:22685415
- POT1: null, homozygous diploid, competitive growth, zinc deficiency PMID:22685415
- SSN2: null, homozygous diploid, competitive growth, zinc deficiency PMID:22685415
- DEP1: null, homozygous diploid, competitive growth, zinc deficiency PMID:22685415
- APL6: null, homozygous diploid, competitive growth, zinc deficiency PMID:22685415
- YML009W-B: null, homozygous diploid, competitive growth, zinc deficiency PMID:22685415
- HUR1: null, homozygous diploid, competitive growth, zinc deficiency PMID:22685415
- SPT2: null, homozygous diploid, competitive growth, zinc deficiency PMID:22685415
- RNH70 (Rnh70p): null, homozygous diploid, competitive growth, zinc deficiency PMID:22685415
- YHP1: null, homozygous diploid, competitive growth, zinc deficiency PMID:22685415
- KGD1: null, homozygous diploid, competitive growth, zinc deficiency PMID:22685415
- SSN8: null, homozygous diploid, competitive growth, zinc deficiency PMID:22685415
- YBL062W: null, homozygous diploid, competitive growth, zinc deficiency PMID:22685415
- OCA5: null, homozygous diploid, competitive growth, zinc deficiency PMID:22685415
- RTT103 (Rtt103p): null, homozygous diploid, competitive growth, zinc deficiency PMID:22685415
- KIN4: null, homozygous diploid, competitive growth, zinc deficiency PMID:22685415
- IXR1: null, homozygous diploid, competitive growth, zinc deficiency PMID:22685415
- YLR269C: null, homozygous diploid, competitive growth, zinc deficiency PMID:22685415
- SLT2: null, homozygous diploid, competitive growth, zinc deficiency PMID:22685415
- MAL31: null, homozygous diploid, competitive growth, zinc deficiency PMID:22685415
- PET127: null, homozygous diploid, competitive growth, zinc deficiency PMID:22685415
- NPR2: null, homozygous diploid, competitive growth, zinc deficiency PMID:22685415
- PMP3: null, homozygous diploid, competitive growth, zinc deficiency PMID:22685415
- ACF4: null, homozygous diploid, competitive growth, zinc deficiency PMID:22685415
